Asb7
Mus musculus, miEAA, miRTarBase mature

microRNAs (15):
mmu-miR-1187, mmu-miR-1198-5p, mmu-miR-297a-5p, mmu-miR-297b-5p, mmu-miR-297c-5p, mmu-miR-340-5p, mmu-miR-466a-5p, mmu-miR-466e-5p, mmu-miR-466p-5p, mmu-miR-5101, mmu-miR-511-3p, mmu-miR-574-5p, mmu-miR-669b-5p, mmu-miR-804, mmu-miR-9-5p
